# SH3 domain

Organism: Homo sapiens
Source: Harmonizome dataset InterPro Predicted Protein Domain Annotations
Set type: protein domain
Association: protein-protein domain associations by sequence similarity to domain signatures
Measurement: association by computational motif search

Genes (216):
SORBS2, TRIO, SHANK3, SH3TC1, MPP4, CACNB1, OBSCN, VAV1, RIMBP2, TJP1, BCAR1, YES1, SKAP1, PTK6, ARHGEF37, ARHGAP26, PIK3R1, MACC1, ASAP1, DBNL, UBASH3A, NCKIPSD, SH3KBP1, RIMBP3B, DLG5,
SLA, TJP3, TP53BP2, FNBP1, ARHGEF38, ARHGEF6, BTK, CRKL, ARHGAP33, NCF1, ARHGAP9, RIMBP3, FNBP1L, TSPOAP1, FCHSD2, SORBS1, NPHP1, RUSC1, CTTN, BAIAP2, LYN, MAP3K11, CASK, ARHGAP27, ITSN1,
ABI2, ARHGEF16, SPTAN1, STAC3, SRGAP3, RASA1, DOCK2, STAM, ASAP2, FYB1, TJP2, EPS8L1, DOCK5, SLA2, CACNB4, PALS1, DLG4, MYO1E, PRAM1, ARHGEF9, SHANK1, ARHGAP10, CD2AP, NEDD9, MIA3,
MYO15A, PLCG1, KALRN, CACNB3, NCK1, PALS2, AHI1, EFS, MPP1, PPP1R13L, NCF4, EPS8L3, SH3GL1, SORBS3, GRAPL, MAP3K10, FRK, OTOR, MAP3K9, PACSIN1, ITK, SH3RF1, MAPK8IP2, NOSTRIN, STAC2,
SH3GL3, MIA, MPP7, SAMSN1, SRC, TRIP10, CASKIN1, DLG2, BLK, HCK, SASH3, PLCG2, SKAP2, CRK, NOXA1, SRGAP1, SH3GL2, SPATA13, FYB2, MYO7B, DLG3, MCF2L, ARHGEF7, SRGAP2, SPTA1,
ARHGAP12, SH3YL1, PACSIN2, GRAP, SH3GLB1, CSK, MYO7A, NEBL, PIK3R2, SNX33, VAV2, PRMT2, TEC, SH3TC2, DOCK3, ARHGAP32, RUSC2, SH3D19, ZDHHC6, GRAP2, BIN1, SRMS, FGR, ABI3, DOCK4,
TXK, ABL1, LASP1, SH3PXD2B, LOC101930241, AMPH, GAS7, DLG1, PEX13, PSTPIP1, SH3RF3, SASH1, VAV3, STAC, GRB2, ARHGAP42, SH3GLB2, FUT8, CASKIN2, NGEF, OSTF1, NOXO1, MAPK8IP1, PACSIN3, SH3PXD2A,
ITSN2, DOCK1, CACNB2, ARHGEF26, TNK2, ARHGAP4, SNX9, ARHGEF5, CASS4, ARHGEF19, RIMBP3C, FCHSD1, MNMIP1, MPP2, DNMBP, NEB, FYN, MAP3K21, ABL2, SHANK2, MIA2, UBASH3B, NCF2, SGSM3, LCK,
TNK1, NCK2, MPP3, EPS8, SNX18, HCLS1, EPS8L2, BAIAP2L2, BAIAP2L1, ABI1, PPP1R13B, STAM2, MYO1F, MATK, SH3BP4, SH3RF2

Link: https://www.ebi.ac.uk/interpro/entry/IPR001452
